Curated Gene Ontology annotations of one organism
Evidence codes: IDA direct assay

transferase activity (molecular function, GO:0016740)
- B3EY95 (Succinyl-CoA:acetate CoA-transferase): enables, IDA PMID:18502856

acetate catabolic process (biological process, GO:0045733)
- B3EY95: involved in, IDA PMID:18502856

acetyl-CoA biosynthetic process (biological process, GO:0006085)
- B3EY95: involved in, IDA PMID:18502856

succinyl-CoA catabolic process (biological process, GO:1901289)
- B3EY95: involved in, IDA PMID:18502856

Organism: Acetobacter aceti
